medulla intrinsic neuron ChaMinew3
Drosophila melanogaster, Alliance of Genome Resources curated wild-type expression

Medulla intrinsic neuron that forms arborizations in medulla layers M3 to M7. It is very similar to Dm3, except that it shows blob-like protrusions in its terminals. It is a cholinergic neuron (Varija Raghu et al., 2011).

Identifier: FBbt:00110085
Synonyms: ChaMinew3; medullary intrinsic neuron ChaMinew3
Parent terms: is a medulla intrinsic columnar neuron; is a adult cholinergic neuron

Genes expressed here (1):
- ChAT (Choline acetyltransferase): (adult stage, in situ reporter) PMID:21120933
